Organism: Homo sapiens
Source: Harmonizome dataset DISEASES Curated Gene-Disease Association Evidence Scores 2025
Set type: disease
Association: gene-disease associations by integrating evidence from manual literature curation
Measurement: association by literature curation

Genes (15):
NODAL, FOXH1, DISP1, FGF8, PTCH1, ZIC2, GLI2, CNOT1, SIX3, PLCH1, FGFR1, SHH, STAG2, CDON, TGIF1

Set: Holoprosencephaly
A congenital nervous system abnormality characterized by failed or incomplete separation of the forebrain early in gestation; it is accompanied by a spectrum of characteristic craniofacial anomalies. (Human Disease Ontology, DOID_4621)
